Organism: Homo sapiens
Source: miEAA, miRBase Seed family mature

microRNAs (1):
hsa-miR-663b

microRNA set: GUGGCCC
